Transcription factor: ZNF577 (zinc finger protein 577)
Species: Homo sapiens
Database: ChEA3 tissue library, prostate
Content: genes co-expressed with the factor in samples of this tissue

Co-expressed genes (300):
AC074141.3 ZNF649 ZNF841 UTRN ZNF814 ZNF587B MPDZ SHPRH GK5 NFIB ARID1B CPLANE1 ZNF432 DPY19L3 N4BP2 GRK3 TPM3P9 SLC25A27 RP11-124L9.2 FARP1 ZNF875 GCC2 CCSER1 ARHGEF38 N4BP2L2
NKTR ZNF587 CC2D2A ZNF493 ANKRD36 TXLNGY ZNF350 ARL17B CCDC125 WDR27 MBD5 PHF21B ENOSF1 ZNF439 TSHZ2 BLTP1 ZNF233 ZFP14 TTC3 CFLAR RP11-274B21.1 AFF1 PBOV1 ZNF585A TVP23C
UNC80 ATP8A1 HOOK3 TMEM178B PFN1P2 ZNF613 RGPD5 AC092881.1 ZNF549 ZNF615 SMAD2 DDX17 PSMG4 PHC3 ZNF765 ZNF417 TAB3 NOTCH2NLA TNRC6B RP11-188C12.2 ZNF667 CHD6 ZNF562 PARD3B BEND4
RP11-1023L17.1 PPP1R9A ZNF704 CPNE4 RBM47 FGF13 PLEKHA5 RP11-226E21.4 FAM47E LRP2BP ZBTB20 INO80D NPIPB4 ZKSCAN1 ZNF586 SORBS2 RP11-437B10.1 CATSPER2 UBN2 ZNF224 MDM4 POU5F2 RGPD6 MYO9A ZNF506
LRCH3 PAPPA SENP6 LONRF2 LPP ZNF528 ATXN3 ZNF552 FBXL20 CFAP44 BAZ2B RP11-1264N5.1 BRAF CA5B ZNF33A OGT DPY19L2P1 FRMD4A ICA1L MPV17L ZNF235 ERVW-1 GTF2IRD2 USF3 TET2
RAB3IP FAM241A PLA2R1 ABCA5 MAML3 RP11-64K7.1 NOPCHAP1 ARHGEF7 GOLGB1 ELK4 ZNF333 TIGD1 UTY CARD8 CEP43 ABI2 PM20D2 ZNF761 SMAD4 CBR4 REV3L ZNF606 AKR1B15 EFHC1 HSPD1P11
NHLRC2 HERC2P9 CD302 B4GALNT2 TAS2R30 AGO3 THADA SECISBP2 LRRC37A3 ALG13 ZNF37BP ZMAT1 NPHP3 ZNF280D UNC5C HLA-DQA1 TPO TBCK RALGAPA2 ZNF321P ZNF891 PIKFYVE ZNF559-ZNF177 KANSL1 ZNF621
ADGRV1 AP000347.2 OGG1 POLR2J3 SLC60A2 AC009060.1 NSUN7 ZNF445 ATM SMG1 ZNF793 LRRN3 SMG1P1 BRWD1 MFSD1P1 AC073333.1 ZNF418 NBPF9 INTS6 ZNF226 SPDYE16 GOLGA2P5 USP34 PCDHGA6 ZNF292
PDE3B SLC22A5 DIP2A KMT2C CSPG4P12 UBAP1L AHI1 DPY19L2 C8orf34 ZNF331 LRRTM2 BICD1 GARNL3 FSIP2 CFAP70 PNISR ZNF283 ACTR3C EFCAB13 SMARCA2 ZNF780B SMG1P7 CENPC TCAF2 AC024560.3
MLYCD RPAP2 GOLGA4 L3MBTL1 ZNF431 ATXN2 ECHDC2 CNKSR3 SPATA31G1 ACVR2B FAM221A APOL4 PRSS48 WTIP LRCH1 AMN1 RP11-124L9.1 DOP1B SBF2 AL136097.1 NBEA PIAS2 AL023806.1 ACSM2A STAG3
MTRFR MAPK10 PCMTD1 FAM227A ARL17A WDFY3 ZNF462 LIG3 NEDD4 ZNF33B CDKL5 TEX9 KALRN CLN5 CHD2 ZNF440 RP11-347C12.1 CARINH ZNF507 HELB ZNF594 MON2 FRK SYNJ2BP ZNF611
CRYBB2P1 RP11-10O17.1 ZNF354B STEAP4 LHFPL5 MACROD2 RUFY3 ZNF141 VPS13C ALMS1 ZNF708 ATXN1 KLRD1 MRTFB SMG1P3 RP11-225N10.3 KLHL6 RORA ZNF26 ZDHHC21 SYT17 DIP2C-AS1 ZNF483 ALG11 RPL32P3
